# establishment of sister chromatid cohesion (GO:0034085)

Organism: Homo sapiens
Source: miEAA, GO Annotations indirect mature

microRNAs (28):
- hsa-miR-1281
- hsa-miR-1286
- hsa-miR-2682-3p
- hsa-miR-3173-3p
- hsa-miR-324-5p
- hsa-miR-3658
- hsa-miR-3664-3p
- hsa-miR-4271
- hsa-miR-4476
- hsa-miR-4504
- hsa-miR-4533
- hsa-miR-4725-3p
- hsa-miR-4747-5p
- hsa-miR-4779
- hsa-miR-510-5p
- hsa-miR-5196-5p
- hsa-miR-541-3p
- hsa-miR-615-3p
- hsa-miR-654-5p
- hsa-miR-6721-5p
- hsa-miR-6780b-5p
- hsa-miR-6781-3p
- hsa-miR-6783-5p
- hsa-miR-6876-5p
- hsa-miR-6891-5p
- hsa-miR-744-5p
- hsa-miR-765
- hsa-miR-873-5p
